schizophrenia 15
Rattus norvegicus, Rat Genome Database disease ontology annotations

A schizophrenia that has material basis in a mutation of the SHANK3 gene on chromosome 22q13.33.

Identifier: DOID:0070091
Synonyms: SCZD15
Parent terms: is a autosomal dominant disease; is a schizophrenia
Evidence codes: ISO sequence orthology

Genes annotated directly (1):
- Shank3 (SH3 and multiple ankyrin repeat domains 3): ISO from OMIM; ISO from ClinVar PMID:24759409
